Kinase: CDK1 (cyclin dependent kinase 1)
Species: Homo sapiens
Database: KEA3, ARCHS4.coexp library
Content: genes co-expressed with the kinase across public RNA-seq samples

Co-expressed genes (300):
RRM1, CIP2A, LIN9, KIF24, RFC4, SYNCRIP, HAUS1, ORC1, CTPS1, GINS1, USP1, NPM1, SMC2, SPAG5, NME1, RRM2, MELK, CDCA3, TMPO, DEK, RUMY4, PRDX3, BARD1, CBX3, RAD18,
PAICS, ARHGAP11A, NUF2, CENPK, CCNF, CCT4, NUP35, NUP205, TYMS, KIF22, CBX5, TUBG1, CSE1L, XRCC5, CKAP5, TCP1, ZWINT, SSB, CLSPN, MYBL2, RAD21, POLQ, RFC5, SKA3, PPIA,
ECT2, G2E3, CENPA, CDC25A, RUMY3, ATAD2, BUB1, GMNN, TOP2A, KIF18A, HMGB3, BORA, KIF20B, MCM10, DIAPH3, PSMD14, NCAPD2, CDC7, GGCT, ESCO2, MTFR2, TFAM, NEIL3, MSH2, NEMP1,
NUP155, CENPE, ATAD5, SKP2, GPSM2, CACYBP, PSRC1, DEPDC1B, CCDC18, TARS1, BIRC5, PSAT1, CCT6A, MCM7, FANCD2, SUPT16H, BUB1B, FANCI, TUBA1B, LBR, GMPS, CDC20, SUV39H2, PA2G4, SMC1A,
CYCS, MND1, TICRR, RFC3, MIS18BP1, DHFRP1, SET, ASPM, KIF20A, CDCA8, ANP32E, EIF4E, ARL6IP1, PIMREG, LRR1, CENPI, SASS6, CKS2, NDC1, HJURP, GLO1, PRIM1, CDKN3, CDC6, SKA2,
XPO1, CCT7, MAD2L1, DSN1, MZT1, KNSTRN, CDCA5, UBE2T, H2AZ1, RAD54B, IQGAP3, PSMA4, AURKB, RAD54L, NCAPD3, DHFR, NDC80, NCAPH, KIF4A, OIP5, PCNA, CCT8, KIF2C, BUB3, SLC16A1,
VRK1, DCP2, SACK1D, EXO1, KIF14, CENPN, TRAIP, DNA2, SMC4, SPDL1, VBP1, HELLS, HMGN2, RUMY2, XRCC6, CKAP2L, CEP70, E2F7, BRCA1, TUBB4B, BRCA2, RAD51AP1, HMMR, SHCBP1, GAS2L3,
DSCC1, NUP37, G3BP1, TCF19, PARPBP, SMC3, ANLN, MCM3, SNRPE, NEK2, CENPO, ILF2, RAD51, PPIL1, ARHGAP19, LDHB, ESPL1, GTSE1, PSMA2, DTL, CCNB1, CKS1B, CHEK1, CCT2, TRIM59,
RNASEH2A, CCNB2, PLK4, PTGES3, CENPH, CDCA2, TIMELESS, SUMO2, CCNA2, CDCA4, DTYMK, E2F8, RACGAP1, TUBB, RBBP7, SRP9, SLC25A5, GGH, SKA1, TMEM97, GINS2, MGME1, RUMY1, HNRNPA2B1, TTK,
RHNO1, KIF11, KPNA2, RAN, NUP107, NCAPG2, SPC24, TRIP13, SAE1, HAT1, SGO1, FOXM1, MCM4, IPO5, RPA3, BLM, STIL, LSM5, PLK1, CCT3, MIS18A, HASPIN, SGO2, SSRP1, SNRPC,
CALM2, CDC45, WDHD1, INCENP, HMGB2, AURKA, PCLAF, KIF23, HNRNPA1, KIFC1, DNAJC9, FANCL, FBXO5, CDC25C, SRSF10, PRC1, DBF4, NUSAP1, CENPF, HMGB1, ABCE1, PBK, MRPL39, HSPD1, NCAPG,
FANCB, ERCC6L, NUP50, DLGAP5, NAE1, TROAP, FEN1, TPX2, CENPU, CKAP2, ACTL6A, POC1A, UBE2C, CENPM, CEP55, CCT5, TMEM106C, SRSF3, DDIAS, ZWILCH, CENPW, DARS2, TK1, MASTL, DEPDC1
